# ETS2 (ETS proto-oncogene 2, transcription factor)

Organism: Homo sapiens
Source: ChEA3 tissue library, other lower GI
Content: genes co-expressed with the factor in samples of this tissue

Co-expressed genes (300):
KLF13, NFKBIZ, CERK, KHNYN, JOSD1, IRF8, RASSF5, TGFBR2, MCL1, SEL1L3, WDR1, ZZEF1, SETD3, PLEKHB2, EHBP1L1, IL10RA, PPP1R16B, ILRUN, CTNNA1, RIPK1, NBR1, CCL11, SLCO2B1, PTGER4, TMPRSS2,
ESYT2, STAB1, TJP2, CEMIP2, MKRN1, VEGFA, ATP6V1B2, SMAP2, TRIB1, IL13RA1, LGALS4, YWHAH, TMBIM6, STAT5B, B4GALT5, FLNB, TRAPPC10, MFN2, ARHGAP9, AFG3L2, RNF19B, KIAA1671, GRB2, BCL2L2, PFKFB3,
NDRG1, CTNND1, CAB39, DLST, HBEGF, SQOR, VWA5A, RAF1, ARHGEF11, CTC-435M10.3, STAT3, SUN1, PIK3C2B, GIMAP1-GIMAP5, A2M, HKDC1, CSF1R, IL4R, CYTH1, MXD1, RASSF3, ARHGAP4, SEPTIN8, ATP1B3, HNRNPF,
ADIPOR2, PTK2B, BTG2, UQCRC2, ARHGAP27, EPCAM, SERPINB1, BHLHE40, MGAT4A, CASP1, SLC20A1, SOCS3, SPRY2, CD93, CEBPE, PECAM1, TNFAIP3, PSEN1, GNB1, RGS1, MAPK14, MCAM, GCH1, TRPC4AP, SYK,
SENP3, PTPRE, CORO2A, ZDHHC3, TRIM14, HDGF, SLC22A23, GHITM, ADAMDEC1, RBM33, ITPR3, KLF4, MYO18A, SUSD6, CAP1, DUSP5, GEM, GLUD1, SVIL, NPTN, FLII, ADH1B, NBEAL2, SLCO2A1, GRK2,
HNRNPUL2-BSCL2, HNRNPL, ABR, JAML, TRAF3, CTSZ, KLF3, AQP1, SLC25A3, PPP4R1, ATP1A1, PPP1R15B, MTMR4, XPNPEP1, TEP1, PLN, BRD1, MAPK1, FOSL2, RAB11FIP1, FGD3, DHX38, PARP12, MYO1D, CTSS,
IFNGR2, RALB, PLCB2, CMIP, NFKBIA, AKAP1, CYFIP1, KIF3B, CHMP4B, GRAMD4, HCLS1, PLEKHA7, CEBPG, STK38, DUSP6, UBC, CRYBG1, POLG, SPTBN1, DUSP1, B3GNT7, EEF1A1, SELE, RP4-641G12.4, SDHD,
CDC42SE1, PAPSS2, CTDSP2, CD163L1, PLCB3, DUSP16, UBE3C, BECN1, MAN2C1, PRKCB, TMEM164, INPP5D, STX3, MAFK, CGN, CRKL, ZNF511-PRAP1, UQCRFS1, SORT1, USH1C, TSC22D1, FARP2, PLXNA2, CDX2, FUCA1,
SEC24C, IDH3A, CHAT, HECA, ITGA7, SORBS1, DIAPH1, SIRPA, ST14, CORO1C, KBTBD11, CTNNB1, UAP1, TNFRSF11A, EDEM1, ABHD2, COPA, ATP9A, MGAT4B, ARAP1, RAB5IF, ETV6, VASP, RAPGEF5, OSBP,
KIF21B, APOBR, MCU, RAC2, MDH1, TMEM176B, ASXL1, C3orf36, NSUN2, DAZAP2, GIMAP6, ACKR3, MYO7B, AKAP17A, SLMAP, ARHGEF1, S1PR1, CLDN2, RNF145, PPP2CA, EPB41L3, TMEM248, VIL1, TXNDC5, GPA33,
TSPAN8, MAPRE1, DEFA5, SYNPO, VDR, PIEZO1, GIMAP8, TFF3, DDX23, OGDH, VDAC1, MTMR11, GFI1, NLRP6, CH507-42P11.8, USF1, TPM1, GPD1, UNC13B, BLTP2, RALGDS, SYNPO2, ACTG1, MINK1, IKBKB,
CHRM4, RAPGEF1, B3GNT3, FUT7, TBC1D1, STAT6, MRC1, PPIF, BNIP5, KDM3B, SUCLG2, JAK1, ANO9, GSR, ADAR, REG4, CYTIP, MYO5B, MAU2, SLC12A7, PLAC8, TMBIM1, ADD1, IST1, DIDO1
